P00022 General transcription by RNA polymerase I
Homo sapiens, miEAA, miRWalk Pathways mature

microRNAs (27):
- hsa-let-7b-5p
- hsa-miR-1-3p
- hsa-miR-10a-5p
- hsa-miR-124-3p
- hsa-miR-146a-5p
- hsa-miR-155-5p
- hsa-miR-16-5p
- hsa-miR-18a-3p
- hsa-miR-191-5p
- hsa-miR-192-5p
- hsa-miR-193b-3p
- hsa-miR-215-5p
- hsa-miR-24-3p
- hsa-miR-26a-5p
- hsa-miR-30d-5p
- hsa-miR-328-3p
- hsa-miR-335-5p
- hsa-miR-342-3p
- hsa-miR-365a-3p
- hsa-miR-374a-3p
- hsa-miR-424-5p
- hsa-miR-484
- hsa-miR-615-3p
- hsa-miR-760
- hsa-miR-9-5p
- hsa-miR-93-5p
- hsa-miR-98-5p
